Structure: submucosal gland
Species: Mus musculus
Database: Alliance of Genome Resources curated wild-type expression
Identifier: EMAPA:37970
Parent terms: is a mucous gland
Child terms with annotated genes: pharyngo-tympanic tube gland (1)
Aspect: anatomical structure

Genes expressed here (1):
- Nkx2-9 (NK2 homeobox 9): (TS28, knock-in reporter) PMID:17079460

Further genes annotated to more specific terms (1):
Muc5b
